Organism: Homo sapiens
Source: Harmonizome dataset Reactome Pathways 2014
Set type: pathway

Genes (32):
- CDKN2C (cyclin dependent kinase inhibitor 2C)
- UBA52 (ubiquitin A-52 residue ribosomal protein fusion product 1)
- ID1 (inhibitor of DNA binding 1)
- TNRC6A (trinucleotide repeat containing adaptor 6A)
- TFDP1 (transcription factor Dp-1)
- CDKN2D (cyclin dependent kinase inhibitor 2D)
- MIR24-1 (microRNA 24-1)
- MAPK3 (mitogen-activated protein kinase 3)
- ETS2 (ETS proto-oncogene 2, transcription factor)
- MAPK1 (mitogen-activated protein kinase 1)
- AGO3 (argonaute RISC catalytic component 3)
- CDK6 (cyclin dependent kinase 6)
- MDM2 (MDM2 proto-oncogene)
- E2F1 (E2F transcription factor 1)
- CDK4 (cyclin dependent kinase 4)
- UBC (ubiquitin C)
- ETS1 (ETS proto-oncogene 1, transcription factor)
- UBB (ubiquitin B)
- RPS27A (ribosomal protein S27a)
- E2F2 (E2F transcription factor 2)
- TP53 (tumor protein p53)
- MIR24-2 (microRNA 24-2)
- MOV10 (Mov10 RNA helicase)
- SP1 (Sp1 transcription factor)
- E2F3 (E2F transcription factor 3)
- TNRC6B (trinucleotide repeat containing adaptor 6B)
- CDKN2B (cyclin dependent kinase inhibitor 2B)
- TNRC6C (trinucleotide repeat containing adaptor 6C)
- AGO1 (argonaute RISC component 1)
- AGO4 (argonaute RISC component 4)
- ERF (ETS2 repressor factor)
- CDKN2A (cyclin dependent kinase inhibitor 2A)

Gene set: Oncogene Induced Senescence
Link: http://www.reactome.org/PathwayBrowser/#/R-HSA-2559585
